Transcription factor: Mef2a (myocyte enhancer factor 2A)
Species: Mus musculus
Database: TFLink, small-scale evidence

Targets (8):
- Cox6a1 (cytochrome c oxidase subunit 6A1): inferred by curator [TRRUST]; PMID 29087512, 18222924
- Dpf3 (double PHD fingers 3): inferred by curator [TRRUST]; PMID 29087512, 18765789
- Mef2a (myocyte enhancer factor 2A): chromatin immunoprecipitation assay, inferred by curator [GTRD, TRRUST]; PMID 29087512, 18222924, 27924024
- Mmp10 (matrix metallopeptidase 10): chromatin immunoprecipitation assay, inferred by curator [GTRD, TRRUST]; PMID 19935709, 16873063, 29087512, 27924024
- Nfe2l1 (nuclear factor, erythroid derived 2,-like 1): chromatin immunoprecipitation assay, inferred by curator [GTRD, TRRUST]; PMID 29087512, 18222924, 27924024
- Nrf1 (nuclear respiratory factor 1): chromatin immunoprecipitation assay, inferred by curator [GTRD, TRRUST]; PMID 29087512, 18222924, 27924024
- Ppargc1a (peroxisome proliferative activated receptor, gamma, coactivator 1 alpha): inferred by curator [TRRUST]; PMID 29087512, 18222924
- Slc2a4 (solute carrier family 2 (facilitated glucose transporter), member 4): chromatin immunoprecipitation assay, inferred by curator [GTRD, ORegAnno, PAZAR, TRRUST]; PMID 26578589, 18971253, 27924024, 29087512, 12097321
